Set: prm1
Organism: Homo sapiens
Source: Harmonizome dataset GeneRIF Biological Term Annotations
Set type: biological term
Association: gene-biological term associations from literature-supported statements describing functions of genes
Measurement: association by literature curation
protamine 1.  (NCBI Entrez Gene Database, 5619)

Genes (9):
- CCNB2 (cyclin B2)
- PRM2 (protamine 2)
- PRM1 (protamine 1)
- EGR1 (early growth response 1)
- WT1 (WT1 transcription factor)
- CCNB1 (cyclin B1)
- TBXA2R (thromboxane A2 receptor)
- SP1 (Sp1 transcription factor)
- CCNA1 (cyclin A1)
